GO term: endopeptidase complex
Species: Rattus norvegicus
Database: Gene Ontology annotations
Description: A protein complex which is capable of endopeptidase activity.
Identifier: GO:1905369
Parent terms: is a peptidase complex
Child terms with annotated genes: proteasome complex (60); caspase complex (16); mitochondrial processing peptidase complex (3); serine-type endopeptidase complex (26); separase-securin complex (2)
Aspect: cellular component
Evidence codes: IEA electronic annotation; ISO sequence orthology

Genes annotated directly (3):
- Casp2 (caspase 2): part of, IEA; ISO
- Cradd (CARD and death domain containing adaptor protein): part of, ISO
- Pidd1 (p53-induced death domain protein 1): part of, IEA; ISO

Further genes annotated to more specific terms (106):
Adrm1, Arxes1, Arxes2, C3, Capn2, Capns1, Casp1, Casp3, Casp6, Casp7, Casp8, Casp9, Cfh, Cfi, Cflar, Dnajb2, ENSRNOG00000070269, Espl1, F10, F11, F2, F3, F7, Fadd, Fcnb,
Gpaa1, Hspb1, Htra2, Ide, Immp1l, Immp2l, LOC100362709, Masp1, Masp2, Mbl2, Pigk, Pigs, Pigt, Pigu, Plau, Plaur, Pmpca, Pmpcb, Prickle1, Proc, Psma1, Psma2, Psma3, Psma4, Psma5,
Psma6, Psma7, Psma8, Psmb1, Psmb10, Psmb11, Psmb2, Psmb3, Psmb3l2, Psmb4, Psmb5, Psmb6, Psmb6l1, Psmb7, Psmb8, Psmb9, Psmc1, Psmc2, Psmc3, Psmc4, Psmc5, Psmc6, Psmd1, Psmd10, Psmd11,
Psmd12, Psmd13, Psmd14, Psmd2, Psmd3, Psmd4, Psmd5, Psmd6, Psmd7, Psmd8, Psmd9, Psme1, Psme2, Psme3, Psme4, Pttg1, Sec11a, Sec11c, Sem1, Slc10a2, Spcs1, Spcs2, Spcs3, Thbd, Ubqln4,
Ubr1, Uchl5, Uqcrc1, Vcp, Zfand2a, Zfand2b
